Organism: Homo sapiens
Source: Harmonizome dataset HMDB Metabolites of Enzymes
Set type: metabolite
Association: protein-metabolite associations by manual literature curation
Measurement: association by literature curation

Genes (34):
- APOA1 (apolipoprotein A1)
- APOA4 (apolipoprotein A4)
- APOA5 (apolipoprotein A5)
- APOB (apolipoprotein B)
- APOC3 (apolipoprotein C3)
- APOE (apolipoprotein E)
- CD36 (CD36 molecule (CD36 blood group))
- CEL (carboxyl ester lipase)
- CES1 (carboxylesterase 1)
- CETP (cholesteryl ester transfer protein)
- CPT1A (carnitine palmitoyltransferase 1A)
- CPT1B (carnitine palmitoyltransferase 1B)
- CPT2 (carnitine palmitoyltransferase 2)
- DGAT1 (diacylglycerol O-acyltransferase 1)
- DGAT2 (diacylglycerol O-acyltransferase 2)
- LIPA (lipase A, lysosomal acid type)
- LIPC (lipase C, hepatic type)
- LIPE (lipase E, hormone sensitive type)
- LIPF (lipase F, gastric type)
- LIPG (lipase G, endothelial type)
- LPL (lipoprotein lipase)
- MGLL (monoglyceride lipase)
- MOGAT1 (monoacylglycerol O-acyltransferase 1)
- MOGAT2 (monoacylglycerol O-acyltransferase 2)
- MOGAT3 (monoacylglycerol O-acyltransferase 3)
- MTTP (microsomal triglyceride transfer protein)
- P4HB (prolyl 4-hydroxylase subunit beta)
- PLB1 (phospholipase B1)
- PNLIP (pancreatic lipase)
- PNLIPRP1 (pancreatic lipase related protein 1)
- PNLIPRP2 (pancreatic lipase related protein 2 (gene/pseudogene))
- PNPLA3 (patatin like domain 3, 1-acylglycerol-3-phosphate O-acyltransferase)
- PNPLA4 (patatin like domain 4, phospholipase and triacylglycerol lipase)
- SLC27A1 (solute carrier family 27 member 1)

Gene list: TG(22:2(13Z,16Z)/o-18:0/20:4(8Z,11Z,14Z,17Z))
Link: http://www.hmdb.ca/metabolites/HMDB54636
